Organism: Homo sapiens
Source: Harmonizome dataset Pathway Commons Protein-Protein Interactions
Set type: interacting protein
Association: protein-protein associations from low-throughput or high-throughput protein-protein interaction data
Measurement: association by data aggregation

Genes (3):
- ONECUT1 (one cut homeobox 1)
- TAF1 (TATA-box binding protein associated factor 1)
- UBC (ubiquitin C)

Gene set: BTN3A2
butyrophilin, subfamily 3, member A2. This gene encodes a member of the immunoglobulin superfamily, which resides in the juxta-telomeric region of the major histocompatability class 1 locus and is clustered with the other family members on chromosome 6. The encoded protein may be involved in the adaptive immune response. Alternatively spliced transcript variants encoding different isoforms have been found for this gene. [provided by RefSeq, Jun 2013] (NCBI Entrez Gene Database, 11118)
Link: http://www.ncbi.nlm.nih.gov/gene/11118
